Organism: Caenorhabditis elegans
Source: Gene Ontology annotations
Aspect: biological process
Evidence codes: IMP mutant phenotype

Genes annotated directly (1):
- unc-53 (Adapter protein unc-53;Calponin-homology (CH) domain-containing protein): involved in, IMP PMID:12091307

GO term: determination of muscle attachment site
The process that mediates the transfer of information from the cells of a muscle to those of its intended target, thereby identifying the target site.
Identifier: GO:0016204
Parent terms: is a cell-cell signaling; part of muscle attachment
